Organism: Homo sapiens
Source: Harmonizome dataset DEPOD Substrates of Phosphatases
Set type: phosphatase
Association: substrate-phosphatase associations from curation of literature and protein informatics databases
Measurement: association by data aggregation

Genes (24):
- BAD (BCL2 associated agonist of cell death)
- PRKAR2A (protein kinase cAMP-dependent type II regulatory subunit alpha)
- NEFH (neurofilament heavy chain)
- NFATC2 (nuclear factor of activated T cells 2)
- KSR2 (kinase suppressor of ras 2)
- GAD1 (glutamate decarboxylase 1)
- ELK1 (ETS transcription factor ELK1)
- DNM2 (dynamin 2)
- LOC102724652 (crystallin alpha A2)
- DNM1 (dynamin 1)
- JUN (Jun proto-oncogene, AP-1 transcription factor subunit)
- RCAN1 (regulator of calcineurin 1)
- SSH1 (slingshot protein phosphatase 1)
- VASP (vasodilator stimulated phosphoprotein)
- CANX (calnexin)
- FLNA (filamin A)
- DNM1L (dynamin 1L)
- PPP1R1A (protein phosphatase 1 regulatory inhibitor subunit 1A)
- GSK3B (glycogen synthase kinase 3 beta)
- PPP1R1B (protein phosphatase 1 regulatory inhibitor subunit 1B)
- MAPT (microtubule associated protein tau)
- HSPB1 (heat shock protein family B (small) member 1)
- GAD2 (glutamate decarboxylase 2)
- SLC10A1 (solute carrier family 10 member 1)

Gene set: PPP3CC
protein phosphatase 3, catalytic subunit, gamma isozyme. Calcineurin is a calcium-dependent, calmodulin-stimulated protein phosphatase involved in the downstream regulation of dopaminergic signal transduction. Calcineurin is composed of a regulatory subunit and a catalytic subunit. The protein encoded by this gene represents one of the regulatory subunits that has been found for calcineurin. Three transcript variants encoding different isoforms have been found for this gene. [provided by RefSeq, Sep 2011] (NCBI Entrez Gene Database, 5533)
Link: http://www.koehn.embl.de/depod/showp.php?gene=PPP3CC
